Organism: Drosophila melanogaster
Source: Gene Ontology annotations
Aspect: biological process
Evidence codes: IMP mutant phenotype

Genes annotated directly (14):
- Lis-1 (Lissencephaly-1): involved in, IMP PMID:10498683
- CSN1b (COP9 signalosome subunit 1b): involved in, IMP PMID:25119050
- NHP2 (NHP2): involved in, IMP PMID:29845608
- Cdk1 (Cyclin-dependent kinase 1): involved in, IMP PMID:16107480
- Iml1 (Increased minichromosome loss 1): involved in, IMP PMID:25512509
- mTor (mechanistic Target of rapamycin): involved in, IMP PMID:25512509
- CSN7 (COP9 signalosome subunit 7): involved in, IMP PMID:25119050
- Myt1 (Myt1): involved in, IMP PMID:16107480
- otu (ovarian tumor): acts upstream of, IMP PMID:8436274
- alien (alien): involved in, IMP PMID:25119050
- CSN5 (COP9 signalosome subunit 5): involved in, IMP PMID:25119050
- CSN3 (COP9 signalosome subunit 3): involved in, IMP PMID:25119050
- mei-P26 (meiotic P26): involved in, IMP PMID:22438571
- Sxl (Sex lethal): involved in, IMP PMID:29845608

GO term: germarium-derived cystoblast division
The four rounds of incomplete mitosis undergone by a cystoblast to form a 16-cell cyst of interconnected cells within a germarium. Within the cyst, one cell differentiates into an oocyte while the rest become nurse cells. An example of this process is found in Drosophila melanogaster.
Identifier: GO:0048142
Synonyms: germarium-derived cystoblast cell division
Parent terms: is a cystoblast division; part of germarium-derived female germ-line cyst formation
